GO term: GDP-Man:Man(1)GlcNAc(2)-PP-Dol alpha-1,3-mannosyltransferase activity
Species: Gallus gallus
Database: Gene Ontology annotations
Description: Catalysis of the reaction: a beta-D-Man-(1->4)-beta-D-GlcNAc-(1->4)-alpha-D-GlcNAc-diphospho-di-trans,poly-cis-dolichol + GDP-alpha-D-mannose = an alpha-D-Man-(1->3)-beta-D-Man-(1->4)-beta-D-GlcNAc-(1->4)-alpha-D-GlcNAc-diphospho-di-trans,poly-cis-dolichol + GDP + H+.
Identifier: GO:0004378
Synonyms: GDP-D-mannose:D-Man-beta-(1->4)-D-GlcNAc-beta-(1->4)-D-GlcNAc-diphosphodolichol 3-alpha-mannosyltransferase activity
Parent terms: is a alpha-1,3-mannosyltransferase activity; is a GlcNAc(2)-PP-Dol mannosyltransferase activity
Aspect: molecular function
Evidence codes: IEA electronic annotation

Genes annotated directly (1):
- ALG2 (ALG2, alpha-1,3/1,6-mannosyltransferase): enables, IEA
